IHH-4
Homo sapiens, Harmonizome dataset COSMIC Cell Line Gene CNV Profiles

cell line derived from -666 (Catalogue of Somatic Mutations In Cancer)

Set type: cell line
Association: gene-cell line associations by copy number variation of gene across cell lines
Measurement: copy number variation by microarray

Low copy number (31):
- CDH13 (cadherin 13)
- DYRK1A (dual specificity tyrosine phosphorylation regulated kinase 1A)
- SLC24A2 (solute carrier family 24 member 2)
- MIR4473 (microRNA 4473)
- MLLT3 (MLLT3 super elongation complex subunit)
- MIR4474 (microRNA 4474)
- MIR491 (microRNA 491)
- SNORA30 (small nucleolar RNA, H/ACA box 30)
- FOCAD (focadhesin)
- HACD4 (3-hydroxyacyl-CoA dehydratase 4)
- IFNB1 (interferon beta 1)
- IFNW1 (interferon omega 1)
- IFNA21 (interferon alpha 21)
- IFNA4 (interferon alpha 4)
- IFNA17 (interferon alpha 17)
- IFNA16 (interferon alpha 16)
- IFNA10 (interferon alpha 10)
- IFNA7 (interferon alpha 7)
- IFNA14 (interferon alpha 14)
- IFNA22P (interferon alpha 22, pseudogene)
- PSG4 (pregnancy specific beta-1-glycoprotein 4)
- IFNA5 (interferon alpha 5)
- KLHL9 (kelch like family member 9)
- ELAVL2 (ELAV like RNA binding protein 2)
- LOC284344 (uncharacterized LOC284344)
- IFNA6 (interferon alpha 6)
- IFNA13 (interferon alpha 13)
- IFNA2 (interferon alpha 2)
- IFNA8 (interferon alpha 8)
- IFNA1 (interferon alpha 1)
- IFNE (interferon epsilon)
